Organism: Homo sapiens
Source: Human Protein Atlas

Genes (53):
SLCO1B3-SLCO1B7, TMEM87A, DTWD1, QSER1, CSN1S1, COL10A1, SULT1C3, RLIG1, KIT, CA5B, RAD51B, LALBA, MINDY3, ENSG00000285253, TAF12, KCTD18, ENSG00000288520, CSN3, SERHL2, VTCN1, UGT2B11, AKT1, ELOA, BCL9L, UTP25,
FCER1A, CSN2, WDR1, ATP7A, STC2, SCGB2A2, UGT2B28, ANKRD30A, SEPTIN2, INO80, PITPNA, SAV1, BTN1A1, DHFR2, MBIP, MUCL1, KDSR, GSTM5, ACSM1, CST9, GLIS3, SCGB1D2, MAP4K5, ABCC11, GLYATL1B,
AKR1B15, SLC39A6, WHR1

Gene class: Tissue expression cluster 55: Breast - Lactation
